Organism: Danio rerio
Source: FishEnrichr library GO Biological Process GeneRIF Predicted zscore
Set type: genes predicted for the term from their co-expression with genes already linked to it

Genes (67):
- fgf1a (fibroblast growth factor 1a)
- tcf7l2 (transcription factor 7 like 2)
- fgf23 (fibroblast growth factor 23)
- ccr7 (C-C motif chemokine receptor 7)
- hsp90aa1.2 (heat shock protein 90 alpha family class A member 1, tandem duplicate 2)
- myf6 (myogenic factor 6)
- galr2b (galanin receptor 2b)
- ifng1r (interferon gamma related)
- nphs1 (NPHS1 adhesion molecule, nephrin)
- pth4 (parathyroid hormone 4)
- asic1a (acid sensing ion channel subunit 1a)
- lmx1bb (LIM homeobox transcription factor 1, beta b)
- notum2 (notum pectinacetylesterase 2)
- atp6v0cb (ATPase H+ transporting V0 subunit cb)
- kif5aa (kinesin family member 5A, a)
- tefa (TEF transcription factor, PAR bZIP family member a)
- zic3 (zic family member 3 heterotaxy 1 (odd-paired homolog, Drosophila))
- kctd12.1 (potassium channel tetramerization domain containing 12, tandem duplicate 1)
- atp6v1aa (ATPase H+ transporting V1 subunit Aa)
- cyp21a2 (cytochrome P450 family 21 subfamily A member 2)
- nes (nestin)
- lhx2b (LIM homeobox 2b)
- cc2d2a (coiled-coil and C2 domain containing 2A)
- tfpi2 (tissue factor pathway inhibitor 2)
- zic1 (zic family member 1 (odd-paired homolog, Drosophila))
- klf8 (KLF transcription factor 8)
- cap2 (cyclase associated actin cytoskeleton regulatory protein 2)
- ndr2 (nodal-related 2)
- rapsn (receptor-associated protein of the synapse, 43kD)
- atp6v1h (ATPase H+ transporting V1 subunit H)
- celf2 (cugbp, Elav-like family member 2)
- LOC100149700
- siah2l (seven in absentia homolog 2 (Drosophila)-like)
- pax3b (paired box 3b)
- gdnfa (glial cell derived neurotrophic factor a)
- msi2b (musashi RNA-binding protein 2b)
- gcgrb (glucagon receptor b)
- adgrg1 (adhesion G protein-coupled receptor G1)
- twsg1a (twisted gastrulation BMP signaling modulator 1a)
- abrab (actin binding Rho activating protein b)
- atp6v1b2b (ATPase H+ transporting V1 subunit B2b)
- slc4a1b (solute carrier family 4 member 1b (Diego blood group))
- hsp70.3 (heat shock cognate 70-kd protein, tandem duplicate 3)
- nr5a1a (nuclear receptor subfamily 5, group A, member 1a)
- gas7a (growth arrest specific 7a)
- mmachc (metabolism of cobalamin associated C)
- nr4a3 (nuclear receptor subfamily 4, group A, member 3)
- olfm1b (olfactomedin 1b)
- ptmaa (prothymosin alpha a)
- draxina (dorsal inhibitory axon guidance protein a)
- tmem41b (transmembrane protein 41B)
- stmn4 (stathmin-like 4)
- nsfa (N-ethylmaleimide-sensitive factor a)
- ldb2a (LIM domain binding 2a)
- avpr1ab (arginine vasopressin receptor 1Ab)
- sema6a (sema domain, transmembrane domain (TM), and cytoplasmic domain, (semaphorin) 6A)
- mul2 (mitochondrial E3 ubiquitin protein ligase 2)
- aicda (activation induced cytidine deaminase)
- sim1a (SIM bHLH transcription factor 1a)
- zic2a (zic family member 2 (odd-paired homolog, Drosophila), a)
- tgfb1a (transforming growth factor, beta 1a)
- pcdh15a (protocadherin-related 15a)
- ly86 (lymphocyte antigen 86)
- flot1a (flotillin 1a)
- pth1b (parathyroid hormone 1b)
- grnb (granulin b)
- clcn2b (chloride voltage-gated channel 2b)

Gene set: hindbrain formation (GO:0021576)
